microRNA set: peroxisome membrane targeting sequence binding (GO:0033328)
Species: Homo sapiens
Database: miEAA, GO Annotations indirect mature

microRNAs (4):
hsa-miR-22-3p hsa-miR-31-5p hsa-miR-221-3p hsa-miR-25-3p
